# mmu00030 Pentose phosphate pathway

Organism: Mus musculus
Source: miEAA, miRWalk Pathways mature

microRNAs (8):
mmu-let-7b-5p, mmu-miR-122-5p, mmu-miR-149-5p, mmu-miR-15a-5p, mmu-miR-34b-5p, mmu-miR-541-5p, mmu-miR-574-5p, mmu-miR-9-5p
